Relations of Homo sapiens GATA5 in MSigDB transcription factor motif sets, through Pathway Commons

GATA5 has its expression controlled by ARNT; MAX; MYC.